Organism: Homo sapiens
Source: Enrichr library Rummagene transcription factors
Set type: gene sets mined from supplementary tables of open-access papers
Resource: https://rummagene.com/

Genes (46):
- IL6ST (interleukin 6 cytokine family signal transducer)
- EEF1A2 (eukaryotic translation elongation factor 1 alpha 2)
- RABEP1 (rabaptin, RAB GTPase binding effector protein 1)
- FOXA1 (forkhead box A1)
- AR (androgen receptor)
- AGR2 (anterior gradient 2, protein disulphide isomerase family member)
- PTPRT (protein tyrosine phosphatase receptor type T)
- LRBA (LPS responsive beige-like anchor protein)
- TSPAN1 (tetraspanin 1)
- MLPH (melanophilin)
- ERBB4 (erb-b2 receptor tyrosine kinase 4)
- NAT1 (N-acetyltransferase 1)
- FBP1 (fructose-bisphosphatase 1)
- XBP1 (X-box binding protein 1)
- BCL2 (BCL2 apoptosis regulator)
- FAM174B (family with sequence similarity 174 member B)
- NAT2 (N-acetyltransferase 2)
- CACNA1D (calcium voltage-gated channel subunit alpha1 D)
- TFF3 (trefoil factor 3)
- HPN (hepsin)
- GREB1 (growth regulating estrogen receptor binding 1)
- SLC39A6 (solute carrier family 39 member 6)
- CA12 (carbonic anhydrase 12)
- RBM47 (RNA binding motif protein 47)
- INPP5J (inositol polyphosphate-5-phosphatase J)
- GATA3 (GATA binding protein 3)
- STC2 (stanniocalcin 2)
- SEMA3B (semaphorin 3B)
- KRT18 (keratin 18)
- GPR160 (G protein-coupled receptor 160)
- AFF3 (ALF transcription elongation factor 3)
- RERG (RAS like estrogen regulated growth inhibitor)
- GSTM3 (glutathione S-transferase mu 3)
- SPDEF (SAM pointed domain containing ETS transcription factor)
- ESR1 (estrogen receptor 1)
- ABAT (4-aminobutyrate aminotransferase)
- PGR (progesterone receptor)
- DNAJC12 (DnaJ heat shock protein family (Hsp40) member C12)
- SLC19A2 (solute carrier family 19 member 2)
- KDM4B (lysine demethylase 4B)
- MYB (MYB proto-oncogene, transcription factor)
- ACADSB (acyl-CoA dehydrogenase short/branched chain)
- CYB5A (cytochrome b5 type A)
- CYP2B6 (cytochrome P450 family 2 subfamily B member 6)
- TFF1 (trefoil factor 1)
- TTC39A (tetratricopeptide repeat domain 39A)

Set: PMC5529806-ol-14-02-1247.nxml--FOXA1 FOXA1
Study: PMC5529806
